Organism: Saccharomyces cerevisiae
Source: YeastEnrichr library GO Biological Process 2018
Set type: genes annotated to a Gene Ontology biological process

Genes (33):
CLB6, PSE1, CLN2, TEM1, ESP1, GIC2, GIC1, RTT101, SPO12, CLB4, STE20, CLB1, SKP1, NIS1, LTE1, MOB1, CDC24, NUP53, CLB3, BFR1, CDC14, CLN1, RIO1, ECO1, CLB5,
IPL1, NUR1, CLN3, CDC42, NET1, CLA4, CDC15, CLB2

Gene list: regulation of mitotic nuclear division (GO:0007088)
